PMC4122406-pone.0104158.s010.pdf-22-DLX5 DLX5
Homo sapiens, Enrichr library Rummagene transcription factors

Study: PMC4122406
Set type: gene sets mined from supplementary tables of open-access papers
Resource: https://rummagene.com/

Genes (35):
CALY DMC1 DMRT2 DNAH17 DNAH3 DNAH5 DNAI1 DNAI2 DNAJA4 DNAJB1 DNAJB6 DNAJB8 DNAJC5B DNASE1L2 DNM3 DNMT3A DNTT DNTTIP2 DOCK2 DOK1 DPEP2 DPH1 DPP6 DPPA3 DPYS
DPYSL4 DRD1 DRD2 DRD4 DRD5 DSC1 DSC3 DSCAML1 MUCL3 SYNM
